# pineal gland development

Organism: Danio rerio
Source: FishEnrichr library Phenotype GeneRIF Predicted zscore
Set type: genes predicted for the term from their co-expression with genes already linked to it

Genes (44):
ascl1a, asic4b, b3glcta, bmper, bsx, cdon, cep290, chrna6, crb1, dla, elovl4b, esama, fezf2, fgf16, fli1, gata1a, gjd2b, gnb5b, hs3st3l, inaa, itgb8, kcnh1a, kcnn1b, kita, kitb,
lhx4, lrp2a, lrp5, myo1b, nog2, nr2e1, nr2e3, opn1lw1, opn4.1, otx2b, pitx3, ptmab, rbp3, six3b, tet3, tnr, tph2, unc119a1, zbtb33
